Relations of Homo sapiens SIPA1L3 in curated interaction databases, through Pathway Commons

SIPA1L3 interacts with AAGAB (IntAct) [PMID 28877994]; AAK1 (IntAct) [PMID 28877994]; AASDHPPT (IntAct) [PMID 28877994]; ABLIM1 (IntAct) [PMID 28877994]; ACAA1 (IntAct) [PMID 28877994]; ACAT1 (IntAct) [PMID 28877994]; ACLY (IntAct) [PMID 28877994]; ACTB (IntAct/BioGRID) [PMID 26496610, 34079125]; ACTC1 (IntAct) [PMID 28877994]; ACTG1 (IntAct) [PMID 28877994]; ACTL8 (IntAct) [PMID 28877994]; ACTN1 (IntAct) [PMID 28877994]; ACTN4 (IntAct) [PMID 28877994]; ACTR1A (IntAct) [PMID 28877994]; ACTR2 (IntAct) [PMID 28877994]; ACTR3 (IntAct/BioGRID) [PMID 28877994, 34079125]; ADA (IntAct) [PMID 28877994]; ADD1 (IntAct) [PMID 28877994]; ADD3 (IntAct) [PMID 28877994]; ADRM1 (IntAct) [PMID 28877994]; AFDN (BioGRID) [PMID 34079125]; AGO2 (IntAct) [PMID 28877994]; AHCY (IntAct) [PMID 28877994]; AHNAK (IntAct) [PMID 28877994]; AHSA1 (IntAct) [PMID 28877994].
SIPA1L3 interacts with AIMP1 (IntAct) [PMID 28877994]; AIMP2 (IntAct) [PMID 28877994]; ALDOA (IntAct) [PMID 28877994]; ALPG (IntAct) [PMID 28877994]; ALPI (IntAct) [PMID 28877994]; AMOT (BioGRID) [PMID 34079125]; ANAPC2 (BioGRID) [PMID 34079125]; ANXA2 (IntAct) [PMID 28877994]; ANXA7 (IntAct) [PMID 28877994]; AP1B1 (IntAct) [PMID 28877994]; AP1G1 (IntAct) [PMID 28877994]; AP1M1 (IntAct) [PMID 28877994]; AP1M2 (IntAct) [PMID 28877994]; AP2A1 (IntAct) [PMID 28877994]; AP2A2 (IntAct) [PMID 28877994]; AP2B1 (IntAct/BioGRID) [PMID 28877994, 34079125]; AP2M1 (IntAct) [PMID 28877994]; APOBEC3F (IntAct) [PMID 28877994]; APOE (IntAct) [PMID 28877994]; ARFGAP1 (IntAct) [PMID 28877994]; ARNT (BioGRID) [PMID 27684187]; ARPC1A (IntAct) [PMID 28877994]; ARPC1B (IntAct) [PMID 28877994]; ARPC2 (IntAct) [PMID 28877994]; ASH2L (IntAct) [PMID 28877994].
SIPA1L3 interacts with ATG16L1 (BioGRID) [PMID 37689310]; ATP1A1 (IntAct) [PMID 28877994]; ATP1B3 (IntAct) [PMID 28877994]; ATP6AP1 (IntAct) [PMID 28877994]; ATP6V0A1 (IntAct) [PMID 28877994]; ATP6V0D1 (IntAct) [PMID 28877994]; ATP6V1A (IntAct) [PMID 28877994]; ATP6V1C1 (IntAct) [PMID 28877994]; ATXN2L (IntAct) [PMID 28877994]; AURKA (IntAct) [PMID 28877994]; BAG5 (IntAct) [PMID 28877994]; BASP1 (IntAct) [PMID 28877994]; BICD1 (BioGRID) [PMID 28718761]; BICD2 (BioGRID) [PMID 28718761]; BIN1 (IntAct) [PMID 28877994]; BMP2K (IntAct) [PMID 28877994]; BOD1L1 (IntAct) [PMID 28877994]; BST2 (IntAct) [PMID 28877994]; BTF3 (BioGRID) [PMID 33644029]; BUB3 (IntAct) [PMID 28877994]; BZW1 (IntAct) [PMID 28877994]; C10orf88 (IntAct) [PMID 28877994]; C11orf52 (BioGRID) [PMID 34079125]; C1QBP (IntAct) [PMID 28877994]; C1orf198 (IntAct) [PMID 28877994].
SIPA1L3 interacts with C1orf35 (IntAct) [PMID 28877994]; CADM1 (IntAct) [PMID 28877994]; CALCOCO1 (IntAct) [PMID 28877994]; CALCOCO2 (IntAct) [PMID 28877994]; CALD1 (IntAct/BioGRID) [PMID 28877994, 35271311]; CALR (IntAct) [PMID 28877994]; CAPRIN1 (IntAct) [PMID 28877994]; CAPZA1 (IntAct) [PMID 28877994]; CAPZA2 (IntAct/BioGRID) [PMID 26496610, 28877994]; CAPZB (BioGRID) [PMID 35271311]; CASK (IntAct) [PMID 28877994]; CCAR2 (IntAct) [PMID 28877994]; CCNF (BioGRID) [PMID 33729478]; CCNY (IntAct) [PMID 28877994]; CCT3 (IntAct) [PMID 28877994]; CCT5 (IntAct) [PMID 28877994]; CCT6A (IntAct) [PMID 28877994]; CCT8 (IntAct) [PMID 28877994]; CD2AP (IntAct) [PMID 28877994]; CD55 (IntAct) [PMID 28877994]; CDCA3 (IntAct) [PMID 28877994]; CDH1 (IntAct/BioGRID) [PMID 25468996, 28877994]; CDK9 (BioGRID) [PMID 26209609]; CEBPA (IntAct) [PMID 28877994]; CEP135 (IntAct/BioGRID) [PMID 26496610, 26638075, 34079125].
SIPA1L3 interacts with CEP152 (IntAct/BioGRID) [PMID 26638075]; CFL1 (IntAct) [PMID 28877994]; CFTR (IntAct) [PMID 31324722]; CGN (IntAct) [PMID 28877994]; CHEK2 (IntAct/BioGRID) [PMID 34591612]; CHMP4B (IntAct) [PMID 28877994]; CHORDC1 (IntAct) [PMID 28877994]; CIAO1 (IntAct) [PMID 28877994]; CIAPIN1 (IntAct) [PMID 28877994]; CKAP4 (IntAct) [PMID 28877994]; CKB (IntAct) [PMID 28877994]; CLDND1 (IntAct) [PMID 28877994]; CLINT1 (IntAct) [PMID 28877994]; CLNS1A (IntAct) [PMID 28877994]; CLTA (IntAct/BioGRID) [PMID 28877994, 34079125]; CLTB (IntAct) [PMID 28877994]; CLTC (IntAct) [PMID 28877994]; CLU (IntAct) [PMID 28877994]; CMAS (IntAct) [PMID 28877994]; CNN2 (IntAct) [PMID 28877994]; CNN3 (IntAct) [PMID 28877994]; CNP (IntAct) [PMID 28877994]; CNTN4 (IntAct) [PMID 28877994]; COBL (IntAct) [PMID 28877994]; COBLL1 (IntAct) [PMID 28877994].
SIPA1L3 interacts with COPG1 (IntAct) [PMID 28877994]; COPS3 (IntAct) [PMID 28877994]; COPS4 (IntAct) [PMID 28877994]; CORO1B (IntAct) [PMID 28877994]; CORO1C (IntAct) [PMID 28877994]; CPNE1 (IntAct) [PMID 28877994]; CPSF3 (IntAct) [PMID 28877994]; CRACD (IntAct) [PMID 28877994]; CRKL (IntAct) [PMID 28877994]; CSNK1A1 (IntAct) [PMID 28877994]; CSNK1D (IntAct) [PMID 28877994]; CSNK1G3 (IntAct) [PMID 28877994]; CSNK2A1 (IntAct) [PMID 28877994]; CTNNA1 (IntAct/BioGRID) [PMID 28877994, 34079125]; CTNNB1 (IntAct/BioGRID) [PMID 27684187, 28877994, 34079125]; CTNND1 (IntAct) [PMID 28877994]; CTTN (IntAct) [PMID 28877994]; CXADR (IntAct/BioGRID) [PMID 28877994, 34079125]; CXXC1 (IntAct) [PMID 28877994]; DAB2 (IntAct) [PMID 28877994]; DBN1 (IntAct) [PMID 28877994]; DCAF7 (IntAct) [PMID 28877994]; DCP1A (IntAct) [PMID 28877994]; DCP1B (IntAct) [PMID 28877994]; DCUN1D3 (IntAct) [PMID 28877994].
SIPA1L3 interacts with DDX1 (IntAct) [PMID 28877994]; DDX17 (IntAct) [PMID 28877994]; DDX20 (IntAct) [PMID 28877994]; DDX21 (IntAct) [PMID 28877994]; DDX3X (IntAct) [PMID 28877994]; DDX41 (IntAct) [PMID 28877994]; DDX42 (IntAct) [PMID 28877994]; DDX5 (IntAct) [PMID 28877994]; DDX6 (IntAct) [PMID 28877994]; DENND1A (IntAct) [PMID 28877994]; DHCR7 (IntAct) [PMID 28877994]; DHPS (IntAct) [PMID 28877994]; DHX15 (IntAct) [PMID 28877994]; DICER1 (IntAct) [PMID 28877994]; DLG1 (IntAct) [PMID 28877994]; DLST (IntAct) [PMID 28877994]; DNAJA1 (IntAct) [PMID 28877994]; DNAJA2 (IntAct) [PMID 28877994]; DNAJA3 (IntAct) [PMID 28877994]; DNAJB1 (IntAct) [PMID 28877994]; DNAJB11 (IntAct) [PMID 28877994]; DNAJB12 (IntAct) [PMID 28877994]; DNAJB2 (IntAct) [PMID 28877994]; DNMBP (IntAct) [PMID 28877994]; DPP4 (IntAct) [PMID 28877994].
SIPA1L3 interacts with DRG1 (IntAct) [PMID 28877994]; DSG2 (IntAct) [PMID 28877994]; DSP (IntAct) [PMID 28877994]; DYRK1A (BioGRID) [PMID 30773093]; DYRK1B (IntAct/BioGRID) [PMID 23602568]; EDC3 (IntAct) [PMID 28877994]; EDC4 (IntAct) [PMID 28877994]; EEF1A1 (IntAct) [PMID 28877994]; EEF1D (IntAct) [PMID 28877994]; EEF1G (IntAct) [PMID 28877994]; EEF2 (IntAct) [PMID 28877994]; EGLN3 (IntAct/BioGRID) [PMID 26972000]; EHD1 (IntAct) [PMID 28877994]; EIF2S1 (IntAct) [PMID 28877994]; EIF3A (IntAct) [PMID 28877994]; EIF3B (IntAct) [PMID 28877994]; EIF3D (IntAct) [PMID 28877994]; EIF3G (IntAct) [PMID 28877994]; EIF3H (IntAct) [PMID 28877994]; EIF3I (IntAct) [PMID 28877994]; EIF3J (IntAct) [PMID 28877994]; EIF3M (IntAct) [PMID 28877994]; EIF4A1 (IntAct) [PMID 28877994]; EIF4A3 (IntAct) [PMID 28877994]; EIF4B (IntAct) [PMID 28877994].
SIPA1L3 interacts with EIF4ENIF1 (IntAct) [PMID 28877994]; ELAVL1 (IntAct/BioGRID) [PMID 19322201, 28877994]; EMD (IntAct) [PMID 28877994]; EML4 (IntAct) [PMID 28877994]; EMP2 (IntAct) [PMID 28877994]; ENTR1 (BioGRID) [PMID 29395067]; EPB41L1 (IntAct) [PMID 28877994]; EPB41L2 (IntAct) [PMID 28877994]; EPB41L5 (IntAct) [PMID 28877994]; EPCAM (IntAct) [PMID 28877994]; EPN1 (IntAct) [PMID 28877994]; EPN3 (IntAct) [PMID 28877994]; EPRS1 (IntAct) [PMID 28877994]; EPS15 (IntAct) [PMID 28877994]; EPS15L1 (IntAct) [PMID 28877994]; EPS8L2 (IntAct) [PMID 28877994]; EPSTI1 (IntAct) [PMID 28877994]; ERAL1 (IntAct) [PMID 28877994]; ERLIN1 (IntAct) [PMID 28877994]; ERLIN2 (IntAct) [PMID 28877994]; ERP44 (IntAct) [PMID 28877994]; ESR1 (IntAct/BioGRID) [PMID 31527615]; ESR2 (BioGRID) [PMID 29509190]; EXOSC7 (IntAct) [PMID 28877994]; EXOSC8 (IntAct) [PMID 28877994].
SIPA1L3 interacts with EZR (IntAct) [PMID 28877994]; FAM221A (IntAct) [PMID 28877994]; FARP1 (IntAct) [PMID 28877994]; FASN (IntAct) [PMID 28877994]; FBXO22 (IntAct) [PMID 28877994]; FCHO2 (IntAct) [PMID 28877994]; FDFT1 (IntAct) [PMID 28877994]; FH (IntAct) [PMID 28877994]; FLII (IntAct) [PMID 28877994]; FLNA (IntAct) [PMID 28877994]; FLOT1 (IntAct) [PMID 28877994]; FLOT2 (IntAct) [PMID 28877994]; FMNL1 (BioGRID) [PMID 23182705]; FMNL2 (IntAct) [PMID 28877994]; FMR1 (IntAct) [PMID 28877994]; FN3K (IntAct) [PMID 28877994]; FOLR1 (IntAct) [PMID 28877994]; FUS (IntAct) [PMID 28877994]; FXR1 (IntAct) [PMID 28877994]; G3BP1 (IntAct) [PMID 28877994]; G3BP2 (IntAct) [PMID 28877994]; GAK (IntAct) [PMID 28877994]; GANAB (IntAct) [PMID 28877994]; GAPDH (IntAct) [PMID 28877994]; GDI2 (IntAct) [PMID 28877994].
SIPA1L3 interacts with GEMIN2 (IntAct) [PMID 28877994]; GEMIN4 (IntAct) [PMID 28877994]; GEMIN5 (IntAct) [PMID 28877994]; GEMIN8 (IntAct) [PMID 28877994]; GFAP (BioGRID) [PMID 34079125]; GGH (IntAct) [PMID 28877994]; GIPC1 (IntAct/BioGRID) [PMID 28877994, 29467281]; GJA1 (IntAct) [PMID 28877994]; GLDC (IntAct/BioGRID) [PMID 28877994, 34244482]; GLG1 (IntAct) [PMID 28877994]; GLRX3 (IntAct) [PMID 28877994]; GNA11 (IntAct) [PMID 28877994]; GNA13 (IntAct) [PMID 28877994]; GNAI2 (IntAct) [PMID 28877994]; GNAI3 (IntAct) [PMID 28877994]; GNAQ (IntAct) [PMID 28877994]; GNAS (IntAct) [PMID 28877994]; GNB1 (IntAct) [PMID 28877994]; GNB2 (IntAct) [PMID 28877994]; GNPDA1 (IntAct) [PMID 28877994]; GOLM1 (BioGRID) [PMID 33961781]; GPC1 (IntAct) [PMID 28877994]; GPC3 (IntAct) [PMID 28877994]; GPRC5A (IntAct) [PMID 28877994]; GPRC5C (IntAct) [PMID 28877994].
SIPA1L3 interacts with GRIK1 (IntAct) [PMID 35914814]; GSK3A (BioGRID) [PMID 36779422]; GSK3B (BioGRID) [PMID 36779422]; GSN (IntAct) [PMID 28877994]; GTF2I (IntAct) [PMID 28877994]; GULP1 (IntAct) [PMID 28877994]; H1-2 (IntAct) [PMID 28877994]; H1-5 (IntAct) [PMID 28877994]; HADHA (IntAct) [PMID 28877994]; HADHB (IntAct) [PMID 28877994]; HCFC1 (IntAct) [PMID 28877994]; HDLBP (IntAct/BioGRID) [PMID 28877994, 36244648]; HELZ (IntAct) [PMID 28877994]; HIP1 (IntAct) [PMID 28877994]; HLA-A (IntAct) [PMID 28877994]; HNRNPA0 (IntAct) [PMID 28877994]; HNRNPA1 (IntAct) [PMID 28877994]; HNRNPA2B1 (IntAct) [PMID 28877994]; HNRNPA3 (IntAct) [PMID 28877994]; HNRNPAB (IntAct) [PMID 28877994]; HNRNPC (IntAct) [PMID 28877994]; HNRNPD (IntAct) [PMID 28877994]; HNRNPDL (IntAct) [PMID 28877994]; HNRNPF (IntAct) [PMID 28877994]; HNRNPH3 (IntAct) [PMID 28877994].
SIPA1L3 interacts with HNRNPK (IntAct) [PMID 28877994]; HNRNPL (IntAct/BioGRID) [PMID 28611215, 28877994]; HNRNPM (IntAct) [PMID 28877994]; HOOK1 (BioGRID) [PMID 28718761]; HOOK2 (IntAct) [PMID 34882091]; HOOK3 (BioGRID) [PMID 28718761]; HSD17B4 (IntAct) [PMID 28877994]; HSDL2 (IntAct) [PMID 28877994]; HSP90AA1 (IntAct) [PMID 28877994]; HSP90AB1 (IntAct) [PMID 28877994]; HSP90B1 (IntAct) [PMID 28877994]; HSPA1A (IntAct) [PMID 28877994]; HSPA1B (IntAct) [PMID 28877994]; HSPA5 (IntAct) [PMID 28877994]; HSPA8 (IntAct) [PMID 28877994]; HSPA9 (IntAct) [PMID 28877994]; HSPBP1 (IntAct) [PMID 28877994]; HSPD1 (IntAct) [PMID 28877994]; HSPH1 (IntAct) [PMID 28877994]; HYCC1 (IntAct) [PMID 28877994]; IARS1 (IntAct) [PMID 28877994]; IDH1 (IntAct) [PMID 28877994]; IFI16 (BioGRID) [PMID 31665637]; IGF2BP1 (IntAct) [PMID 28877994]; IGF2BP2 (IntAct) [PMID 28877994].
SIPA1L3 interacts with IGF2BP3 (IntAct) [PMID 28877994]; ILF2 (IntAct) [PMID 28877994]; INPP5A (IntAct) [PMID 28877994]; IQGAP1 (IntAct/BioGRID) [PMID 26496610, 28877994]; ITGA6 (BioGRID) [PMID 33961781]; ITM2B (IntAct) [PMID 28877994]; JUP (IntAct) [PMID 28877994]; KCTD3 (IntAct) [PMID 28877994]; KHDRBS1 (IntAct) [PMID 28877994]; KHSRP (IntAct) [PMID 28877994]; KIF14 (BioGRID) [PMID 31586073]; KIF5B (IntAct) [PMID 28877994]; KIN (IntAct) [PMID 28877994]; KPNA1 (IntAct) [PMID 28877994]; KPNA3 (IntAct) [PMID 28877994]; KPNB1 (IntAct) [PMID 28877994]; KRT18 (BioGRID) [PMID 34079125]; KRT8 (BioGRID) [PMID 34079125]; LACTB (IntAct) [PMID 28877994]; LAD1 (IntAct) [PMID 28877994]; LARP1 (IntAct) [PMID 28877994]; LASP1 (IntAct) [PMID 28877994]; LATS1 (BioGRID) [PMID 34079125]; LATS2 (BioGRID) [PMID 24255178]; LDHA (IntAct) [PMID 28877994].
SIPA1L3 interacts with LDHB (IntAct) [PMID 28877994]; LGALS8 (IntAct) [PMID 28877994]; LIMA1 (IntAct) [PMID 28877994]; LIMCH1 (IntAct) [PMID 28877994]; LMNA (IntAct) [PMID 28877994]; LMNB1 (IntAct) [PMID 28877994]; LMO7 (IntAct) [PMID 28877994]; LRPAP1 (IntAct) [PMID 28877994]; LRPPRC (IntAct) [PMID 28877994]; LRRC59 (IntAct) [PMID 28877994]; LSM11 (IntAct) [PMID 28877994]; LSM14A (IntAct) [PMID 28877994]; LUZP1 (IntAct) [PMID 28877994]; LZTS2 (IntAct/BioGRID) [PMID 28514442, 29395067, 33961781]; LZTS3 (BioGRID) [PMID 33961781]; MALSU1 (IntAct) [PMID 28877994]; MAP4 (IntAct) [PMID 28877994]; MAP7D2 (IntAct) [PMID 28877994]; MAPK1 (IntAct) [PMID 28877994]; MAPK14 (IntAct) [PMID 28877994]; MAPRE3 (BioGRID) [PMID 34079125]; MARCKS (IntAct) [PMID 28877994]; MARCKSL1 (IntAct) [PMID 28877994]; MATR3 (IntAct) [PMID 28877994]; MCM3 (IntAct) [PMID 28877994].
SIPA1L3 interacts with MCM5 (IntAct) [PMID 28877994]; MDH1 (IntAct) [PMID 28877994]; MDH2 (IntAct) [PMID 28877994]; MED4 (IntAct) [PMID 28877994]; MFGE8 (IntAct) [PMID 28877994]; MICALL1 (IntAct) [PMID 28877994]; MISP (IntAct) [PMID 28877994]; MOCOS (IntAct) [PMID 28877994]; MOV10 (IntAct) [PMID 28877994]; MPRIP (IntAct) [PMID 28877994]; MSI2 (IntAct) [PMID 28877994]; MTUS1 (IntAct) [PMID 28877994]; MTUS2 (IntAct) [PMID 28877994]; MVP (IntAct) [PMID 28877994]; MYC (IntAct) [PMID 21150319]; MYH9 (IntAct/BioGRID) [PMID 26496610, 28877994]; MYL12B (IntAct) [PMID 28877994]; MYL6 (IntAct) [PMID 28877994]; MYO18A (IntAct/BioGRID) [PMID 26496610, 28877994]; MYO19 (IntAct/BioGRID) [PMID 26496610]; MYO1B (IntAct) [PMID 28877994]; MYO1C (IntAct/BioGRID) [PMID 26496610]; MYO1D (IntAct) [PMID 28877994]; MYO6 (IntAct/BioGRID) [PMID 28877994, 29467281]; MYOF (IntAct) [PMID 28877994].
SIPA1L3 interacts with NACA (IntAct) [PMID 28877994]; NAGK (IntAct) [PMID 28877994]; NAP1L1 (IntAct) [PMID 28877994]; NAPA (IntAct) [PMID 28877994]; NAPG (IntAct) [PMID 28877994]; NCBP1 (IntAct) [PMID 28877994]; NCL (IntAct) [PMID 28877994]; NDE1 (IntAct) [PMID 28877994]; NDUFS2 (IntAct) [PMID 28877994]; NECAP1 (IntAct) [PMID 28877994]; NHERF2 (IntAct) [PMID 28877994]; NIN (BioGRID) [PMID 28718761]; NINL (IntAct/BioGRID) [PMID 26638075, 28718761]; NPM1 (IntAct) [PMID 28877994]; NSF (IntAct) [PMID 28877994]; NUDC (IntAct) [PMID 28877994]; NUFIP2 (IntAct) [PMID 28877994]; NUMB (IntAct) [PMID 28877994]; NUPR1 (BioGRID) [PMID 32780723]; NWD1 (IntAct) [PMID 28877994]; OAS1 (IntAct) [PMID 28877994]; OAT (IntAct) [PMID 28877994]; OCLN (IntAct/BioGRID) [PMID 28877994, 34079125]; OCRL (IntAct) [PMID 28877994]; ODF2 (IntAct/BioGRID) [PMID 26638075].
SIPA1L3 interacts with OGT (IntAct) [PMID 28877994]; OLA1 (IntAct) [PMID 28877994]; OSBPL8 (IntAct) [PMID 28877994]; P4HB (IntAct) [PMID 28877994]; PA2G4 (IntAct) [PMID 28877994]; PABPC1 (IntAct) [PMID 28877994]; PACSIN2 (IntAct) [PMID 28877994]; PAICS (IntAct) [PMID 28877994]; PALM (IntAct) [PMID 28877994]; PALM2AKAP2 (IntAct) [PMID 28877994]; PALM3 (IntAct) [PMID 28877994]; PALS1 (IntAct) [PMID 28877994]; PARD3 (BioGRID) [PMID 34079125]; PATL1 (IntAct) [PMID 28877994]; PAWR (IntAct) [PMID 28877994]; PBXIP1 (IntAct) [PMID 28877994]; PCBP1 (IntAct) [PMID 28877994]; PCBP2 (IntAct) [PMID 28877994]; PCNA (IntAct) [PMID 28877994]; PCYT1A (IntAct) [PMID 28877994]; PDHA1 (IntAct) [PMID 28877994]; PDLIM1 (IntAct) [PMID 28877994]; PDLIM2 (IntAct) [PMID 28877994]; PGD (IntAct) [PMID 28877994]; PGK1 (IntAct) [PMID 28877994].
SIPA1L3 interacts with PHB2 (IntAct) [PMID 28877994]; PHGDH (IntAct) [PMID 28877994]; PICALM (IntAct) [PMID 28877994]; PIK3C2A (IntAct) [PMID 28877994]; PKHD1 (BioGRID) [PMID 34079125]; PLBD1 (IntAct) [PMID 28877994]; PLEKHA7 (IntAct) [PMID 28877994]; PLEKHG3 (IntAct) [PMID 28877994]; PLIN3 (IntAct) [PMID 28877994]; PLS1 (IntAct) [PMID 28877994]; PLS3 (IntAct) [PMID 28877994]; PNN (IntAct) [PMID 28877994]; POLDIP2 (IntAct) [PMID 28877994]; PON2 (IntAct) [PMID 28877994]; POTEE (IntAct) [PMID 28877994]; PPA1 (IntAct) [PMID 28877994]; PPL (IntAct) [PMID 28877994]; PPME1 (IntAct) [PMID 28877994]; PPP1CA (IntAct) [PMID 28877994]; PPP1CB (IntAct/BioGRID) [PMID 26496610, 28877994]; PPP1R12A (IntAct) [PMID 28877994]; PPP1R9B (IntAct) [PMID 28877994]; PPP2CB (IntAct) [PMID 28877994]; PPP2R1A (IntAct) [PMID 28877994]; PRKACA (IntAct) [PMID 28877994].
SIPA1L3 interacts with PRKAG1 (IntAct) [PMID 28877994]; PRMT1 (IntAct) [PMID 28877994]; PRMT5 (IntAct) [PMID 28877994]; PROCR (IntAct) [PMID 28877994]; PRPH (BioGRID) [PMID 34079125]; PRPSAP2 (IntAct) [PMID 28877994]; PRSS8 (IntAct) [PMID 28877994]; PSMC5 (IntAct) [PMID 28877994]; PSMC6 (IntAct) [PMID 28877994]; PSMD11 (IntAct) [PMID 28877994]; PSMD13 (IntAct) [PMID 28877994]; PSMD6 (IntAct) [PMID 28877994]; PSMD7 (IntAct) [PMID 28877994]; PTBP1 (IntAct) [PMID 28877994]; PTPRK (IntAct/BioGRID) [PMID 27880917]; PURA (IntAct) [PMID 28877994]; PXN (BioGRID) [PMID 34079125]; QARS1 (IntAct) [PMID 28877994]; QPRT (IntAct) [PMID 28877994]; RAC1 (BioGRID) [PMID 31871319]; RAD18 (BioGRID) [PMID 27377895]; RAE1 (IntAct) [PMID 28877994]; RAF1 (BioGRID) [PMID 36244648]; RAI14 (IntAct) [PMID 28877994]; RALBP1 (IntAct) [PMID 28877994].
SIPA1L3 interacts with RALY (IntAct) [PMID 28877994]; RARS1 (IntAct) [PMID 28877994]; RBBP5 (IntAct) [PMID 28877994]; RBM39 (BioGRID) [PMID 28302793]; RBM4 (IntAct) [PMID 28877994]; RCN1 (IntAct) [PMID 28877994]; RDX (IntAct) [PMID 28877994]; REPS1 (IntAct) [PMID 28877994]; RFC4 (IntAct) [PMID 28877994]; RHOB (BioGRID) [PMID 31871319, 34079125]; RHOF (BioGRID) [PMID 31871319]; RNF41 (BioGRID) [PMID 29560723]; RNH1 (IntAct) [PMID 28877994]; RP2 (IntAct) [PMID 28877994]; RPGRIP1L (IntAct/BioGRID) [PMID 26638075]; RPL4 (IntAct) [PMID 28877994]; RPL5 (IntAct) [PMID 28877994]; RPL6 (IntAct) [PMID 28877994]; RPLP0 (IntAct) [PMID 28877994]; RPN1 (IntAct) [PMID 28877994]; RPRD1B (IntAct) [PMID 28877994]; RPSA (IntAct) [PMID 28877994]; RRBP1 (IntAct) [PMID 28877994]; RSPRY1 (IntAct) [PMID 28877994]; RTF2 (IntAct) [PMID 28877994].
SIPA1L3 interacts with SAFB (IntAct) [PMID 28877994]; SASS6 (BioGRID) [PMID 34079125]; SDC4 (IntAct) [PMID 28877994]; SEC13 (IntAct) [PMID 28877994]; SEC23A (IntAct) [PMID 28877994]; SEC23B (IntAct) [PMID 28877994]; SEC24C (IntAct) [PMID 28877994]; SEH1L (IntAct) [PMID 28877994]; SEMA7A (IntAct) [PMID 28877994]; SEPHS1 (IntAct) [PMID 28877994]; SEPTIN2 (IntAct) [PMID 28877994]; SEPTIN7 (IntAct) [PMID 28877994]; SERPINB1 (IntAct) [PMID 28877994]; SERPINH1 (IntAct) [PMID 28877994]; SET (IntAct) [PMID 28877994]; SETD1A (IntAct) [PMID 28877994]; SF1 (IntAct) [PMID 28877994]; SFN (IntAct/BioGRID) [PMID 15778465, 36931259]; SFPQ (IntAct) [PMID 28877994]; SGF29 (IntAct) [PMID 28877994]; SGTA (IntAct) [PMID 28877994]; SH3GL1 (IntAct) [PMID 28877994]; SH3KBP1 (IntAct) [PMID 28877994]; SHKBP1 (IntAct) [PMID 28877994]; SIPA1 (BioGRID) [PMID 33961781].
SIPA1L3 interacts with SIPA1L1 (BioGRID) [PMID 33961781]; SIPA1L2 (BioGRID) [PMID 33961781]; SLBP (IntAct) [PMID 28877994]; SLC2A1 (IntAct) [PMID 28877994]; SLC2A3 (IntAct) [PMID 28877994]; SLC3A2 (IntAct) [PMID 28877994]; SMN1 (IntAct) [PMID 28877994]; SMN2 (IntAct) [PMID 28877994]; SMPDL3B (IntAct) [PMID 28877994]; SMTN (IntAct) [PMID 28877994]; SNRNP70 (IntAct) [PMID 28877994]; SNW1 (IntAct) [PMID 28877994]; SNX9 (IntAct) [PMID 28877994]; SORBS1 (IntAct) [PMID 28877994]; SORBS2 (IntAct) [PMID 28877994]; SORBS3 (IntAct) [PMID 28877994]; SORD (IntAct) [PMID 28877994]; SOX2 (BioGRID) [PMID 34732716]; SPECC1 (IntAct) [PMID 28877994]; SPECC1L (IntAct) [PMID 28877994]; SPIN2A (BioGRID) [PMID 33961781]; SPINT1 (IntAct) [PMID 28877994]; SPTAN1 (IntAct) [PMID 28877994]; SPTBN1 (IntAct) [PMID 28877994]; SQSTM1 (IntAct/BioGRID) [PMID 28877994, 34079125].
SIPA1L3 interacts with SRC (IntAct) [PMID 28877994]; SRPK2 (BioGRID) [PMID 26167880]; SRRM2 (IntAct) [PMID 28877994]; SRRT (IntAct) [PMID 28877994]; SSB (IntAct) [PMID 28877994]; SSR1 (IntAct) [PMID 28877994]; STARD10 (IntAct) [PMID 28877994]; STIL (BioGRID) [PMID 34079125]; STOML2 (IntAct) [PMID 28877994]; STON2 (IntAct) [PMID 28877994]; STRAP (IntAct) [PMID 28877994]; STUB1 (IntAct) [PMID 28877994]; STX3 (IntAct) [PMID 28877994]; SUGP1 (IntAct) [PMID 28877994]; SUGT1 (IntAct) [PMID 28877994]; SYNCRIP (IntAct) [PMID 28877994]; SYNE3 (BioGRID) [PMID 34079125]; SYNJ1 (IntAct) [PMID 28877994]; SYNPO (IntAct/BioGRID) [PMID 26496610, 28877994]; TALDO1 (IntAct) [PMID 28877994]; TARDBP (IntAct) [PMID 28877994]; TBC1D2 (IntAct) [PMID 28877994]; TBC1D4 (IntAct) [PMID 28877994]; TBL1XR1 (IntAct) [PMID 28877994]; TBL2 (IntAct) [PMID 28877994].
SIPA1L3 interacts with TCEA1 (IntAct) [PMID 28877994]; TCOF1 (IntAct) [PMID 28877994]; TFG (IntAct) [PMID 28877994]; TFRC (IntAct) [PMID 28877994]; THG1L (IntAct) [PMID 28877994]; THOC6 (IntAct) [PMID 28877994]; TIMM50 (IntAct) [PMID 28877994]; TJP1 (IntAct/BioGRID) [PMID 28877994, 34079125]; TJP2 (IntAct/BioGRID) [PMID 28877994, 34079125]; TJP3 (IntAct) [PMID 28877994]; TMEM43 (IntAct) [PMID 28877994]; TMOD1 (IntAct) [PMID 28877994]; TMOD3 (IntAct) [PMID 28877994]; TMPO (IntAct) [PMID 28877994]; TNIP2 (BioGRID) [PMID 27609421]; TNKS1BP1 (IntAct) [PMID 28877994]; TNRC6A (IntAct) [PMID 28877994]; TNRC6B (IntAct) [PMID 28877994]; TOM1 (IntAct) [PMID 28877994]; TOMM40 (IntAct) [PMID 28877994]; TOP3B (BioGRID) [PMID 35748872]; TPM1 (IntAct) [PMID 28877994]; TRIM28 (IntAct) [PMID 28877994]; TRIM37 (BioGRID) [PMID 32908313]; TRIOBP (IntAct) [PMID 28877994].
SIPA1L3 interacts with TUBA1B (IntAct) [PMID 28877994]; TUFM (IntAct) [PMID 28877994]; TWF1 (IntAct) [PMID 28877994]; TWF2 (IntAct) [PMID 28877994]; UACA (IntAct) [PMID 28877994]; UBB (IntAct) [PMID 28877994]; UBXN1 (IntAct) [PMID 28877994]; UNC45A (IntAct) [PMID 28877994]; USP5 (IntAct) [PMID 28877994]; USP7 (IntAct) [PMID 28877994]; VASP (BioGRID) [PMID 34079125]; VCL (IntAct) [PMID 28877994]; VCP (IntAct) [PMID 28877994]; VIL1 (IntAct) [PMID 28877994]; VIM (BioGRID) [PMID 34079125]; VIRMA (BioGRID) [PMID 29507755]; VPS26A (IntAct) [PMID 28877994]; VPS37B (IntAct) [PMID 28877994]; VTA1 (IntAct) [PMID 28877994]; WDR1 (IntAct) [PMID 28877994]; WDR18 (IntAct) [PMID 28877994]; WDR5 (IntAct) [PMID 28877994]; WDR77 (IntAct) [PMID 28877994]; WDR82 (IntAct) [PMID 28877994]; WDR83 (IntAct/BioGRID) [PMID 26186194, 28514442, 33961781].
SIPA1L3 interacts with XRCC1 (IntAct) [PMID 28877994]; XRCC5 (IntAct) [PMID 28877994]; XRCC6 (IntAct) [PMID 28877994]; XRN1 (IntAct) [PMID 28877994]; XRN2 (IntAct) [PMID 28877994]; YAP1 (IntAct/BioGRID) [PMID 27684187, 28877994]; YBX1 (IntAct) [PMID 28877994]; YES1 (IntAct) [PMID 28877994]; YWHAB (IntAct/BioGRID) [PMID 24255178, 28514442, 33961781, 36931259]; YWHAE (IntAct/BioGRID) [PMID 28877994, 33961781, 35271311, 36931259]; YWHAG (IntAct/BioGRID) [PMID 28514442, 33961781, 36931259]; YWHAH (IntAct/BioGRID) [PMID 28514442, 33961781, 36931259]; YWHAQ (IntAct/BioGRID) [PMID 23444366, 28514442, 33961781, 36931259]; YWHAZ (IntAct/BioGRID) [PMID 15161933, 28514442, 33961781, 35271311, 36931259]; ZBED1 (IntAct) [PMID 28877994]; ZCCHC3 (IntAct) [PMID 28877994]; ZNF703 (IntAct) [PMID 28877994]; ZRANB1 (BioGRID) [PMID 33853758]; ZYX (BioGRID) [PMID 34079125].